# pigmentation

Organism: Homo sapiens
Source: Gene Ontology annotations
Aspect: biological process
Evidence codes: IBA biological aspect of ancestor; IEA electronic annotation; IEP expression pattern; IMP mutant phenotype; ISS sequence or structural similarity; TAS traceable author statement

The accumulation of pigment in an organism, tissue or cell, either by increased deposition or by increased number of cells.

Genes annotated directly (15):
- SNAI2 (snail family transcriptional repressor 2): involved in, IMP PMID:12444107; IEA
- MLPH (melanophilin): involved in, IBA
- TYR (tyrosinase): involved in, IBA; IEA
- CD63 (CD63 molecule): involved in, IEA
- BLOC1S3 (biogenesis of lysosomal organelles complex 1 subunit 3): involved in, IMP PMID:16385460
- CITED1 (Cbp/p300 interacting transactivator with ED-rich tail 1): involved in, IEP PMID:8901575; IEA
- MC1R (melanocortin 1 receptor): involved in, TAS PMID:18292087
- BCL2 (BCL2 apoptosis regulator): involved in, IEA
- HPS3 (HPS3 biogenesis of lysosomal organelles complex 2 subunit 1): involved in, IBA
- TH (tyrosine hydroxylase): involved in, TAS PMID:12631248
- KIT (KIT proto-oncogene, receptor tyrosine kinase): involved in, ISS; IEA
- EDNRB (endothelin receptor type B): involved in, IEA
- LYST (lysosomal trafficking regulator): involved in, IMP PMID:10648412; IBA; IEA
- ATP7A (ATPase copper transporting alpha): involved in, ISS
- NF1 (neurofibromin 1): involved in, ISS

Further genes annotated to more specific terms (69):
- ABCB6 (ATP binding cassette subfamily B member 6 (LAN blood group))
- ADAMTS20 (ADAM metallopeptidase with thrombospondin type 1 motif 20)
- ADAMTS9 (ADAM metallopeptidase with thrombospondin type 1 motif 9)
- ANKRD27 (ankyrin repeat domain 27)
- AP1B1 (adaptor related protein complex 1 subunit beta 1)
- AP1G1 (adaptor related protein complex 1 subunit gamma 1)
- AP1M1 (adaptor related protein complex 1 subunit mu 1)
- AP1S1 (adaptor related protein complex 1 subunit sigma 1)
- AP1S2 (adaptor related protein complex 1 subunit sigma 2)
- AP1S3 (adaptor related protein complex 1 subunit sigma 3)
- AP3B1 (adaptor related protein complex 3 subunit beta 1)
- AP3D1 (adaptor related protein complex 3 subunit delta 1)
- AP3M1 (adaptor related protein complex 3 subunit mu 1)
- AP3S1 (adaptor related protein complex 3 subunit sigma 1)
- AP3S2 (adaptor related protein complex 3 subunit sigma 2)
- APOE (apolipoprotein E)
- ARL6 (ARF like GTPase 6)
- ATP6AP2 (ATPase H+ transporting accessory protein 2)
- BACE2 (beta-secretase 2)
- BBS2 (Bardet-Biedl syndrome 2)
- BBS4 (Bardet-Biedl syndrome 4)
- BBS5 (Bardet-Biedl syndrome 5)
- BBS7 (Bardet-Biedl syndrome 7)
- BLOC1S1 (biogenesis of lysosomal organelles complex 1 subunit 1)
- BLOC1S2 (biogenesis of lysosomal organelles complex 1 subunit 2)
- BLOC1S4 (biogenesis of lysosomal organelles complex 1 subunit 4)
- BLOC1S5 (biogenesis of lysosomal organelles complex 1 subunit 5)
- BLOC1S6 (biogenesis of lysosomal organelles complex 1 subunit 6)
- DCT (dopachrome tautomerase)
- DTNBP1 (dystrobrevin binding protein 1)
- EDNRA (endothelin receptor type A)
- ENPP1 (ectonucleotide pyrophosphatase/phosphodiesterase 1)
- GPR143 (G protein-coupled receptor 143)
- HPS1 (HPS1 biogenesis of lysosomal organelles complex 3 subunit 1)
- HPS4 (HPS4 biogenesis of lysosomal organelles complex 3 subunit 2)
- HPS5 (HPS5 biogenesis of lysosomal organelles complex 2 subunit 2)
- HPS6 (HPS6 biogenesis of lysosomal organelles complex 2 subunit 3)
- KIF13A (kinesin family member 13A)
- LRMDA (leucine rich melanocyte differentiation associated)
- MAP2K1 (mitogen-activated protein kinase kinase 1)
- MEF2C (myocyte enhancer factor 2C)
- MFSD12 (major facilitator superfamily domain containing 12)
- MITF (melanocyte inducing transcription factor)
- MKKS (MKKS centrosomal shuttling protein)
- MREG (melanoregulin)
- MYO5A (myosin VA)
- OCA2 (OCA2 melanosomal transmembrane protein)
- OPN3 (opsin 3)
- OR51E2 (olfactory receptor family 51 subfamily E member 2)
- PIKFYVE (phosphoinositide kinase, FYVE-type zinc finger containing)
- PMEL (premelanosome protein)
- POMC (proopiomelanocortin)
- RAB11A (RAB11A, member RAS oncogene family)
- RAB11B (RAB11B, member RAS oncogene family)
- RAB17 (RAB17, member RAS oncogene family)
- RAB1A (RAB1A, member RAS oncogene family)
- RAB27A (RAB27A, member RAS oncogene family)
- RAB32 (RAB32, member RAS oncogene family)
- RAB38 (RAB38, member RAS oncogene family)
- SHROOM2 (shroom family member 2)
- SHROOM3 (shroom family member 3)
- SLC45A2 (solute carrier family 45 member 2)
- SNAPIN (SNAP associated protein)
- SYT14P1 (synaptotagmin 14 pseudogene 1)
- TYRP1 (tyrosinase related protein 1)
- USP13 (ubiquitin specific peptidase 13)
- VPS33A (VPS33A core subunit of CORVET and HOPS complexes)
- VPS33B (VPS33B late endosome and lysosome associated)
- ZEB2 (zinc finger E-box binding homeobox 2)

Identifier: GO:0043473
Parent terms: is a biological_process
Child terms with annotated genes: cellular pigmentation (59); pigment metabolic process involved in pigmentation (3); pigment accumulation (13); developmental pigmentation (35)
